Organism: Homo sapiens
Source: miEAA, NPInter mature

microRNAs (58):
hsa-miR-23b-3p, hsa-miR-23c, hsa-miR-181b-3p, hsa-miR-532-3p, hsa-miR-6866-3p, hsa-miR-221-3p, hsa-miR-423-5p, hsa-miR-6835-3p, hsa-miR-338-3p, hsa-miR-29b-2-5p, hsa-miR-25-3p, hsa-miR-381-3p, hsa-miR-5590-3p, hsa-miR-199b-5p, hsa-miR-501-3p, hsa-miR-34a-3p, hsa-miR-29a-5p, hsa-miR-449b-3p, hsa-miR-92b-3p, hsa-miR-330-3p, hsa-miR-4782-5p, hsa-miR-200a-5p, hsa-miR-188-3p, hsa-miR-342-3p, hsa-miR-30d-3p,
hsa-miR-452-3p, hsa-miR-377-3p, hsa-miR-299-3p, hsa-miR-425-5p, hsa-miR-103a-2-5p, hsa-miR-367-3p, hsa-miR-494-3p, hsa-miR-216a-3p, hsa-miR-449a, hsa-miR-502-5p, hsa-miR-142-3p, hsa-miR-208b-3p, hsa-miR-217-5p, hsa-miR-145-3p, hsa-miR-363-5p, hsa-miR-23a-3p, hsa-miR-300, hsa-miR-34c-5p, hsa-miR-141-3p, hsa-miR-3129-5p, hsa-miR-208a-3p, hsa-miR-92a-1-5p, hsa-miR-424-5p, hsa-miR-346, hsa-miR-5195-3p,
hsa-miR-874-3p, hsa-miR-199a-5p, hsa-miR-409-5p, hsa-miR-361-3p, hsa-miR-892c-3p, hsa-miR-4676-3p, hsa-miR-4262, hsa-miR-670-5p

microRNA set: NONHSAG016976
